gclm
Homo sapiens, Harmonizome dataset GeneRIF Biological Term Annotations

glutamate-cysteine ligase, modifier subunit. Glutamate-cysteine ligase, also known as gamma-glutamylcysteine synthetase, is the first rate limiting enzyme of glutathione synthesis. The enzyme consists of two subunits, a heavy catalytic subunit and a light regulatory subunit. Gamma glutamylcysteine synthetase deficiency has been implicated in some forms of hemolytic anemia. Alternative splicing results in multiple transcript variants encoding different isoforms. [provided by RefSeq, Apr 2015] (NCBI Entrez Gene Database, 2730)

Set type: biological term
Association: gene-biological term associations from literature-supported statements describing functions of genes
Measurement: association by literature curation

Genes (6):
- BHMT (betaine--homocysteine S-methyltransferase)
- GCLC (glutamate-cysteine ligase catalytic subunit)
- GCLM (glutamate-cysteine ligase modifier subunit)
- HMOX1 (heme oxygenase 1)
- NFE2L2 (NFE2 like bZIP transcription factor 2)
- NQO1 (NAD(P)H quinone dehydrogenase 1)
